Phenotype: Phosphoethanolaminuria
Species: Homo sapiens
Database: Human Phenotype Ontology gene annotations
Description: An increased level of phosphoethanolamine (synonym: O-phosphoethanolamine) in the urine.
Identifier: HP:0003239
Synonyms: High urine phosphoethanolamine levels; Increased level of O-phosphoethanolamine in urine; Increased urine O-phosphoethanolamine level
Parent terms: is a Abnormal urine metabolite level

Genes with this phenotype in their diseases (1):
- ALPL (alkaline phosphatase, biomineralization associated): adult hypophosphatasia (OMIM:146300, 59/59); infantile hypophosphatasia (OMIM:241500, 11/11); childhood hypophosphatasia (OMIM:241510)
